Organism: Sus scrofa
Source: Gene Ontology annotations
Aspect: molecular function
Evidence codes: IEA electronic annotation

Genes annotated directly (2):
- INPP5K (inositol polyphosphate-5-phosphatase K): enables, IEA
- MINPP1 (multiple inositol-polyphosphate phosphatase 1): enables, IEA

Further genes annotated to more specific terms (2):
BPNT1, INPP1

GO term: inositol bisphosphate phosphatase activity
Catalysis of the reaction: myo-inositol bisphosphate + H2O = myo-inositol phosphate + phosphate.
Identifier: GO:0016312
Parent terms: is a inositol phosphate phosphatase activity
Child terms with annotated genes: inositol-1,4-bisphosphate 1-phosphatase activity (2)
